GO term: cytokine activity
Species: Caenorhabditis elegans
Database: Gene Ontology annotations
Description: The activity of a soluble extracellular gene product that interacts with a receptor to effect a change in the activity of the receptor to control the survival, growth, differentiation and effector function of tissues and cells.
Identifier: GO:0005125
Parent terms: is a receptor ligand activity
Aspect: molecular function
Evidence codes: IBA biological aspect of ancestor; IEA electronic annotation

Genes annotated directly (3):
- C44B12.6 (AAI domain-containing protein;Clip domain-containing protein;uncharacterized protein): enables, IEA
- F25D1.3 (Interleukin-17): enables, IEA
- ilc-17.1 (Interleukin cytokine-related protein 17.1): enables, IEA

Genes annotated directly: enables, IBA (15):
dbl-1, tig-2, mif-2, egl-20, daf-7, unc-129, cwn-2, mif-1, tig-3, mif-4, mom-2, mif-3, famp-1, lin-44, cwn-1
